Organism: Homo sapiens
Source: Enrichr library Cancer Cell Line Encyclopedia
Set type: genes highly expressed in a cancer cell line relative to other lines
Resource: https://portals.broadinstitute.org/ccle/home

Genes (276):
HLX, ZNF516, NLRP12, PIWIL4, PPP1R27, RNASE2CP, TBXAS1, LOC284801, MAN2A2, CCR6, LOC100506972, SNAI3, DOK2, LRPAP1, ST8SIA4, KIAA0930, MYO1G, TEC, LY86, ZNF547, CYTH4, PRMT7, VN1R1, ZNF230, CCDC170,
NAA38, TNFSF13B, FES, HRH4, STAR, ZSCAN12, CLEC2D, LOC283663, PLPPR3, ZNF491, DNAH1, ADGRG5, LYL1, CSF3R, MIR646HG, LPAR6, FTCDNL1, OPN3, CSF2RA, BAZ2B, SLITRK4, CD86, COL23A1, SERPINI2, PROK2,
SLC15A2, LPAL2, PLAC8L1, SPATA22, MDGA2, SIRPB2, CD36, RMND1, BIN3-IT1, DPEP2, FGF10, ADPGK, MOB3A, NAPSB, ATP8B4, TEX12, TASL, SAMSN1, TIFAB, TBC1D15, GMIP, IL2RA, KLHL4, EEF1A1, RAB3D,
TRPM4, CD4, HCST, S100A12, FRY-AS1, LOC100507642, FLVCR2, ST3GAL3, PTPRO, PRTN3, HCK, LILRA1, HSH2D, APOL4, ISL2, ARHGAP4, LOC100505564, GPR132, GPR85, RASGRP4, MAN2C1, TRPC7, PIK3R5, TSPOAP1, PRKY,
DCANP1, TGM5, RAB8A, AP5B1, GPR20, OSCAR, NKD2, ZNF784, STEAP4, VSIR, ZNF333, CXCR2, CCDC197, CYBB, PARVG, MS4A6A, ZEB2, CD300LF, NXT2, NCF4, CYSLTR1, NME8, BTBD7, CEBPA, MYO18B,
ADGRL3, BIN2, GGT5, TFEC, FAM13A-AS1, RNASE3, ITGAL, C19orf73, CD101, NLRC4, SH3BP2, CACNA2D4, LOC100507000, RNASE6, SELPLG, DENND1C, MIR155HG, PLD4, MYO1F, TLR1, LRRC25, RAB37, APAF1, OPALIN, LOC100507520,
UPK3A, PLEK, PCNX1, LOC100506882, TAS2R5, SYCP2L, AZU1, ABCB10, SLC22A16, HPD, ATF6B, C11orf21, CISH, NFE2, TMEM176B, LOC286367, TAGAP, MATK, IDUA, LAIR1, CLASP2, FGL2, COL24A1, CLEC10A, CIDEB,
LAMP5, CCR2, HMX2, JAML, MAN2B1, TYROBP, HYMAI, IRAK3, LOC157627, ANP32A-IT1, GAPT, ZBTB33, PIEZO2, HOOK3, NXF3, KCNK17, DEPDC5, NOD1, CARD8, SAMHD1, SPNS3, SNX20, SCARNA2, LOC100287015, AOAH,
NLRP3, CD33, C1orf162, GUCY2F, ATG16L2, LOC285972, CCL23, MPEG1, DENND10P1, CNR2, HAL, ADGRE2, FAM78A, LILRB4, MAN1A1, CTDP1, WDR64, CSF1R, CNTN4, SPI1, AGO4, CCR1, ASPNAT, CD180, WAS,
LOC100128751, LPAR4, FCER2, CFD, FLT3, PAPLN, ZNF276, CLEC12A, TLR2, NKG7, LOC100507190, CST7, SELL, AIF1, LRRC8C, LOC254559, TIPE2, NFKBID, TAS2R41, TRAPPC11, PIM1, EVI2B, GPR183, LOC283547, RNASE2,
FCAMR, MEF2D, KCNN2, NOD2, RELT, ZNF286A, IGSF10, FAM184B, RGS18, TRPV3, MTO1, PTAFR, IRF8, IL3RA, SLC10A2, LOC80054, PAN3-AS1, FOXP2, FRY, IGSF6, GPR65, HNRNPA3P1, LST1, TAS2R4, DENND3,
PTK2B

Gene list: EOL1 HAEMATOPOIETIC AND LYMPHOID TISSUE
